iron-sulfur cluster chaperone activity
Schizosaccharomyces pombe, Gene Ontology annotations

Binding to an iron-sulfur cluster and delivering it to an acceptor molecule.

Identifier: GO:0140132
Synonyms: iron-sulfur cluster carrier activity
Parent terms: is a metallochaperone activity
Aspect: molecular function
Evidence codes: IDA direct assay

Genes annotated directly (1):
- isu1 (Fe-sulfur cluster assembly protein Isu1): enables, IDA PMID:11939799; IDA PMID:12102630
